Organism: Saccharomyces cerevisiae
Source: YeastEnrichr library Cellular Component AutoRIF
Set type: genes linked to the term through PubMed papers that mention both

Genes (120):
- YCK3 (casein kinase YCK3)
- YBT1 (bile acid-transporting ATPase YBT1)
- AMS1 (alpha-mannosidase)
- PEP5 (tethering complex subunit PEP5)
- ATG31 (Atg31p)
- TRS85 (Trs85p)
- BUL1 (ubiquitin-ubiquitin ligase BUL1)
- ACB1 (long-chain fatty acid transporter ACB1)
- VAM6 (Vam6p)
- VAM3 (SNAP receptor VAM3)
- ATG12 (Atg12p)
- MYO2 (myosin 2)
- SNC1 (SNAP receptor SNC1)
- ATG20 (Atg20p)
- PHO8 (alkaline phosphatase PHO8)
- YPQ1 (cationic amino acid transporter)
- ATG4 (cysteine protease ATG4)
- VTI1 (v-SNARE protein VTI1)
- ATG11 (autophagy protein ATG11)
- PEP4 (proteinase A)
- RIM101 (alkaline-responsive transcriptional regulator RIM101)
- MUP1 (Mup1p)
- PAH1 (phosphatidate phosphatase PAH1)
- ATG17 (protein kinase regulatory subunit ATG17)
- PEX3 (Pex3p)
- CCH1 (calcium channel protein CCH1)
- YPT53 (Rab family GTPase YPT53)
- KEX2 (kexin KEX2)
- YCF1 (ATP-binding cassette glutathione S-conjugate transporter YCF1)
- PEP3 (tethering complex subunit PEP3)
- MON1 (guanine nucleotide exchange factor MON1)
- ATG8 (ubiquitin-like protein ATG8)
- HSP104 (chaperone ATPase HSP104)
- AVT1 (Avt1p)
- YPT1 (Rab family GTPase YPT1)
- VPS1 (dynamin-like GTPase VPS1)
- UBI4 (ubiquitin)
- ENV7 (putative serine/threonine protein kinase ENV7)
- VPS3 (CORVET complex subunit VPS3)
- MCA1 (Ca(2+)-dependent cysteine protease MCA1)
- STP22 (ubiquitin-binding ESCRT-I subunit protein STP22)
- ATG27 (Atg27p)
- ATG32 (mitophagy protein ATG32)
- CDC42 (Rho family GTPase CDC42)
- VPS15 (ubiquitin-binding serine/threonine protein kinase VPS15)
- YPT7 (Rab family GTPase YPT7)
- SEC1 (Sec1p)
- VMA2 (H(+)-transporting V1 sector ATPase subunit B)
- SLA1 (cytoskeletal protein-binding protein SLA1)
- SEC18 (AAA family ATPase SEC18)
- ATG18 (phosphoinositide binding protein ATG18)
- VPS13 (membrane morphogenesis protein VPS13)
- RVS167 (amphiphysin)
- TCO89 (Tco89p)
- VPS16 (tethering complex subunit VPS16)
- ATG19 (Atg19p)
- PEP12 (SNAP receptor PEP12)
- GAP1 (amino acid permease GAP1)
- VPS33 (tethering complex ATP-binding subunit VPS33)
- CHC1 (clathrin heavy chain)
- SEC17 (alpha-soluble NSF attachment protein SEC17)
- VPH1 (H(+)-transporting V0 sector ATPase subunit a)
- PRC1 (carboxypeptidase C PRC1)
- RSP5 (NEDD4 family E3 ubiquitin-protein ligase)
- VPS35 (retromer subunit VPS35)
- GTR2 (Gtr2p)
- SNF3 (glucose sensor)
- ATG9 (autophagy protein ATG9)
- TAT2 (aromatic amino acid transmembrane transporter TAT2)
- MEH1 (Meh1p)
- ATG5 (Atg5p)
- PPN1 (endopolyphosphatase)
- YPT52 (Rab family GTPase YPT52)
- VPS21 (Rab family GTPase VPS21)
- ROD1 (Rod1p)
- APE1 (metalloaminopeptidase APE1)
- ICP55 (aminopeptidase)
- PKC1 (protein kinase C)
- GTR1 (Rag GTPase GTR1)
- VPS27 (ESCRT-0 subunit protein VPS27)
- VPS34 (phosphatidylinositol 3-kinase VPS34)
- TOR1 (phosphatidylinositol kinase-related protein kinase TOR1)
- MSB3 (Rab GTPase-activating protein MSB3)
- ATG13 (serine/threonine protein kinase regulatory subunit ATG13)
- NYV1 (Nyv1p)
- ATG2 (Atg2p)
- PMA1 (H(+)-exporting P2-type ATPase PMA1)
- ATG1 (serine/threonine protein kinase ATG1)
- ATG3 (Atg3p)
- TRK1 (Trk1p)
- PMC1 (calcium-transporting ATPase PMC1)
- NHA1 (Nha1p)
- RGT2 (glucose sensor)
- SNX4 (Snx4p)
- PEP1 (type I sorting receptor)
- CMD1 (calmodulin)
- RHO1 (Rho family GTPase RHO1)
- SCH9 (serine/threonine protein kinase SCH9)
- RVS161 (amphiphysin-like protein RVS161)
- VAC8 (protein anchor VAC8)
- SNF1 (AMP-activated serine/threonine-protein kinase catalytic subunit SNF1)
- HXT3 (hexose transporter HXT3)
- HOG1 (mitogen-activated protein kinase HOG1)
- ATG29 (Atg29p)
- YVC1 (Yvc1p)
- PIL1 (lipid-binding protein PIL1)
- END3 (End3p)
- ACT1 (actin)
- NVJ1 (Nvj1p)
- PHO85 (cyclin-dependent serine/threonine-protein kinase PHO85)
- VPS8 (CORVET complex membrane-binding subunit VPS8)
- SUP35 (translation termination factor GTPase eRF3)
- YPT31 (Rab family GTPase YPT31)
- AVT3 (Avt3p)
- VAM7 (Vam7p)
- VMA1 (H(+)-transporting V1 sector ATPase subunit A)
- CCC1 (Ccc1p)
- IVY1 (Ivy1p)
- NHX1 (bifunctional K:H/Na:H antiporter NHX1)
- PMR1 (Ca(2+)/Mn(2+)-transporting P-type ATPase PMR1)

Set: vacuole
